# PEMETREXED

Organism: Homo sapiens
Source: Enrichr library DGIdb Drug Targets 2024
Set type: protein targets of a drug or compound
Resource: https://dgidb.org/

Genes (21):
- ERCC2 (ERCC excision repair 2, TFIIH core complex helicase subunit)
- ALK (ALK receptor tyrosine kinase)
- MTHFD1 (methylenetetrahydrofolate dehydrogenase, cyclohydrolase and formyltetrahydrofolate synthetase 1)
- SLC19A1 (solute carrier family 19 member 1)
- VEGFA (vascular endothelial growth factor A)
- EGFR (epidermal growth factor receptor)
- EXO1 (exonuclease 1)
- TYMS (thymidylate synthetase)
- KRAS (KRas proto-oncogene, GTPase)
- SLC46A1 (solute carrier family 46 member 1)
- GART (phosphoribosylglycinamide formyltransferase, phosphoribosylglycinamide synthetase, phosphoribosylaminoimidazole synthetase)
- FOLR3 (folate receptor gamma)
- MTHFR (methylenetetrahydrofolate reductase)
- RRM1 (ribonucleotide reductase catalytic subunit M1)
- SLC22A8 (solute carrier family 22 member 8)
- GGH (gamma-glutamyl hydrolase)
- ATIC (5-aminoimidazole-4-carboxamide ribonucleotide formyltransferase/IMP cyclohydrolase)
- ABCC2 (ATP binding cassette subfamily C member 2)
- CD274 (CD274 molecule)
- XRCC1 (X-ray repair cross complementing 1)
- DHFR (dihydrofolate reductase)
